# protein K69-linked ufmylation

Organism: Gallus gallus
Source: Gene Ontology annotations
Aspect: biological process
Evidence codes: IEA electronic annotation; ISS sequence or structural similarity

A protein ufmylation process in which a polymer of the ubiquitin-like protein UFM1 is formed by linkages between lysine residues at position 69 of the UFM1 monomers, is added to a protein.

Genes annotated directly (5):
- UFM1 (ubiquitin fold modifier 1): involved in, IEA; ISS
- UFL1 (UFM1 specific ligase 1): involved in, IEA
- UFC1 (ubiquitin-fold modifier conjugating enzyme 1): involved in, IEA
- UBA5 (ubiquitin like modifier activating enzyme 5): involved in, IEA; ISS
- DDRGK1 (DDRGK domain containing 1): involved in, IEA

Identifier: GO:1990592
Parent terms: is a protein polyufmylation
